coronary artery
Mus musculus, Alliance of Genome Resources curated wild-type expression

Identifier: EMAPA:19160
Parent terms: is a artery; is a heart blood vessel; part of ascending aorta
Child terms with annotated genes: left coronary artery (2); right coronary artery (1)
Aspect: anatomical structure

Genes expressed here (43):
- Acta2 (actin alpha 2, smooth muscle, aorta): (TS26, immunohistochemistry) PMID:20619341; (TS28, immunohistochemistry) PMID:18816838; 4 more
- Adamts10 (ADAM metallopeptidase with thrombospondin type 1 motif 10): (TS28, knock-in reporter) PMID:30201140
- Atoh8 (atonal bHLH transcription factor 8): (TS27, knock-in reporter) PMID:23836893; (TS28, knock-in reporter) PMID:23836893; 1 more
- Bmx (BMX non-receptor tyrosine kinase): (TS28, RNA in situ) PMID:9323053
- Carmn (cardiac mesoderm enhancer-associated non-coding RNA): (TS28, knock-in reporter) PMID:34694145
- Cdh5 (cadherin 5): (TS24, immunohistochemistry) PMID:28779009; (TS23, immunohistochemistry) PMID:28779009; 7 more
- Crim1 (cysteine rich transmembrane BMP regulator 1): (TS25, knock-in reporter) PMID:17106887
- Csrp2 (cysteine and glycine-rich protein 2): (TS28, RNA in situ) PMID:11748300
- Cxcl12 (C-X-C motif chemokine ligand 12): (TS28, knock-in reporter) PMID:28779009; (TS24, RNA in situ) PMID:28779009; 1 more
- Dach1 (dachshund family transcription factor 1): (TS27, immunohistochemistry) PMID:28779009; (TS21, immunohistochemistry) PMID:30204931; 5 more
- Dll1 (delta like canonical Notch ligand 1): (TS25, immunohistochemistry) PMID:18213589
- Efnb2 (ephrin B2): (TS23, RNA in situ) PMID:23314057
- Emcn (endomucin): (TS21, immunohistochemistry) PMID:30204931
- Eng (endoglin): (TS28, immunohistochemistry) PMID:33373688; (TS25, immunohistochemistry) PMID:33373688; 1 more
- Ephb4 (Eph receptor B4): (TS26, immunohistochemistry) PMID:20619341
- Erg (ETS transcription factor): (TS22, immunohistochemistry) PMID:28779009
- F3 (coagulation factor III, tissue factor): (TS28, immunohistochemistry) PMID:16409465
- Foxf1 (forkhead box F1): (TS28, knock-in reporter) PMID:12711542
- Fzd2 (frizzled class receptor 2): (TS24, RNA in situ) PMID:11303904
- Gja5 (gap junction protein, alpha 5): (TS26, immunohistochemistry) PMID:27580238; (TS23, knock-in reporter) PMID:26708418
- Gjc1 (gap junction protein, gamma 1): (TS28, immunohistochemistry) PMID:10381888; (TS26, RNA in situ) PMID:10381888
- Golim4 (golgi integral membrane protein 4): (TS22, immunohistochemistry) PMID:28779009
- Hey1 (hairy/enhancer-of-split related with YRPW motif 1): (TS23, RNA in situ) PMID:23314057
- Heyl (hairy/enhancer-of-split related with YRPW motif-like): (TS23, RNA in situ) PMID:23314057
- Igfbp5 (insulin-like growth factor binding protein 5): (TS28, immunohistochemistry) PMID:26301497
- Itpk1 (inositol 1,3,4-triphosphate 5/6 kinase): (TS26, knock-in reporter) PMID:19482943
- Jag1 (jagged 1): (TS23, immunohistochemistry) PMID:28779009; (TS22, immunohistochemistry) PMID:28779009; 2 more
- Kdr (kinase insert domain protein receptor): (TS22, immunohistochemistry) PMID:28779009; (TS22, immunohistochemistry) PMID:36810619
- Maob (monoamine oxidase B): (TS25, immunohistochemistry) PMID:12900932
- Myh11 (myosin, heavy polypeptide 11, smooth muscle): (TS28, immunohistochemistry) PMID:33356387; (TS27, knock-in reporter) PMID:33356387; 5 more
- Notch1 (notch 1): (TS21, immunohistochemistry) PMID:17685488
- Nr2f2 (nuclear receptor subfamily 2, group F, member 2): (TS26, immunohistochemistry) PMID:24016759
- Pdlim7 (PDZ and LIM domain 7): (TS26, knock-in reporter) PMID:24278323
- Pecam1 (platelet/endothelial cell adhesion molecule 1): (TS21, immunohistochemistry) PMID:17685488; (TS21, immunohistochemistry) PMID:29859889; 7 more
- Pitpnb (phosphatidylinositol transfer protein, beta): (TS25, immunohistochemistry) PMID:26301497
- Popdc1 (popeye domain cAMP effector 1): (TS28, immunohistochemistry) PMID:16538658
- Synpo2l (synaptopodin 2-like): (TS28, immunohistochemistry) PMID:21948713
- Tagln (transgelin): (TS26, immunohistochemistry) PMID:27580238; (TS26, immunohistochemistry) PMID:24016759; 6 more
- Tagln2 (transgelin 2): (TS28, immunohistochemistry) PMID:12049783
- Tgfbi (transforming growth factor, beta induced): (TS25, RNA in situ) PMID:10913330
- Tmem100 (transmembrane protein 100): (TS27, knock-in reporter) PMID:25538155; (TS28, knock-in reporter) PMID:25538155; 2 more
- Vasn (vasorin): (TS28, RNA in situ) PMID:15247411
- Wt1 (WT1 transcription factor): (TS22, knock-in reporter) PMID:26739565; (TS26, knock-in reporter) PMID:26739565; 1 more
